Organism: Homo sapiens
Source: Harmonizome dataset Sanger Dependency Map Cancer Cell Line Proteomics
Set type: cell line
Association: gene-cell line associations by differential expression of genes across cell lines
Measurement: protein expression by mass spectrometry

Higher abundance (99):
ABAT, ACAD9, ACIN1, AKAP1, ARL3, BCKDHB, BDH1, CANT1, CAPN7, CCDC170, CD9, COIL, COMTD1, COQ7, CRAT, CYB5A, CYC1, DARS2, DBT, DHCR24, DHTKD1, DIABLO, DIDO1, DKC1, DNAJC19,
DPP7, ERMP1, FYTTD1, GAA, GAR1, GOLM1, GRHPR, HSD17B10, HSDL2, IDUA, IFI16, INPP4B, ISOC2, LIG3, LONP1, LSS, MARS2, MCCC1, MCCC2, MRS2, MSL1, MYO6, NAT14, NR4A2, PAM16,
PCK2, PEX11B, PGAM5, POLG, PPA2, PPIF, PPT1, PRKAR2A, PUS1, RAB5C, RAP2C, RCOR3, REEP6, RHOT1, RHOT2, RMND1, SART3, SDR39U1, SEC16A, SEC24C, SFXN2, SHMT2, SIN3A, SLC25A1, SLC25A24,
SLK, SNX33, SPRYD4, STAM2, STOML2, STRBP, STX16, TAMM41, TFAM, TIMM10, TIMM44, TMED3, TMEM238, TOR2A, TPRN, TRMT10C, TRPS1, UQCC2, UQCRB, UQCRH, VDAC2, VPS45, ZBTB48, ZNF512B

Lower abundance (99):
PFKM SEC24D RNF169 VTI1A CDC34 NUDC PRC1 CAPRIN1 NPLOC4 KIF2C SHOC2 RSAD1 ACTR1A PTPRZ1 SPTBN1 RWDD3 TADA1 CDK5RAP3 ADSL RPAP3 TMA16 NUDT1 PSEN2 SDF4 PLEKHA7
HMG20B D2HGDH N4BP1 UBE2S NAP1L5 IRF6 SHQ1 MTMR1 GPRC5A CDCP1 RBBP9 GPATCH1 THOP1 CSNK2A2 ATP1B1 AURKB TBC1D5 BCAR1 MYH10 VAC14 PSME4 SIX1 CYBA ACAD11 IFT27
DICER1 LSM14A WDR11 F2 AKAP8 CD99 PPP2CB CHD1 COPS7B STRAP PON2 USP24 C11orf58 TCTN3 PARVA KPNA2 RAB1C PRKAA2 PNMA1 SPG21 UHRF2 TUBAL3 AMFR NT5C RAB24
PRPS2 MGMT ME2 PNPLA8 SLC27A2 PIN4 ARID1A CD58 SORBS3 ZPR1 HSPG2 POLD3 JCAD CD44 PPIL3 USP14 ABCB8 WASH6P STAU2 NIPBL GABPA PPP4C ABCF2 TUBB3

Gene set: EFM-19
cell line derived from Breast Carcinoma Metastasis (Cell Model Passports, SIDM01056)
Link: https://cellmodelpassports.sanger.ac.uk/passports/SIDM01056
